Organism: Macaca mulatta
Source: Gene Ontology annotations
Aspect: biological process
Evidence codes: IBA biological aspect of ancestor; IEA electronic annotation; ISS sequence or structural similarity

Genes annotated directly (1):
- MOS (MOS proto-oncogene, serine/threonine kinase): involved in, IBA; IEA; ISS (happens during female meiosis II)

Further genes annotated to more specific terms (2):
TTK, CHFR

GO term: negative regulation of metaphase/anaphase transition of meiotic cell cycle
Any process that stops, prevents or reduces the frequency, rate or extent of metaphase/anaphase transition of meiotic cell cycle.
Identifier: GO:1902103
Synonyms: down regulation of meiotic metaphase/anaphase transition; down regulation of metaphase/anaphase transition of meiotic cell cycle; down-regulation of meiotic metaphase/anaphase transition; down-regulation of metaphase/anaphase transition of meiotic cell cycle; downregulation of meiotic metaphase/anaphase transition; downregulation of metaphase/anaphase transition of meiotic cell cycle
Parent terms: is a negative regulation of meiotic cell cycle phase transition; is a negative regulation of metaphase/anaphase transition of cell cycle; is a regulation of metaphase/anaphase transition of meiotic cell cycle; is a negative regulation of meiotic chromosome separation
Regulates: negatively regulates metaphase/anaphase transition of meiotic cell cycle
Child terms with annotated genes: meiotic spindle checkpoint signaling (2)
